# positive regulation of protein sumoylation (GO:0033235)

Organism: Mus musculus
Source: miEAA, GO Annotations indirect mature

microRNAs (44):
mmu-miR-329-3p mmu-miR-29b-3p mmu-miR-615-5p mmu-miR-133a-3p mmu-miR-1894-5p mmu-miR-669f-3p mmu-miR-206-3p mmu-miR-21a-5p mmu-miR-466f-3p mmu-miR-3473c mmu-miR-301b-3p mmu-miR-377-3p mmu-miR-297b-3p mmu-miR-466d-3p mmu-miR-221-3p mmu-miR-466e-3p mmu-miR-9-5p mmu-miR-342-3p mmu-miR-5134-5p mmu-miR-149-5p mmu-miR-669m-3p mmu-miR-124-3p mmu-miR-301a-3p mmu-miR-29c-3p mmu-miR-343
mmu-miR-466a-3p mmu-miR-211-5p mmu-miR-29a-3p mmu-miR-26a-5p mmu-miR-466n-3p mmu-miR-22-3p mmu-miR-181a-5p mmu-miR-340-5p mmu-miR-10a-5p mmu-miR-362-3p mmu-miR-155-5p mmu-miR-350-3p mmu-miR-467f mmu-miR-204-5p mmu-miR-466i-3p mmu-miR-140-5p mmu-miR-466l-3p mmu-miR-467g mmu-miR-1a-3p
